# JUNB (JunB proto-oncogene, AP-1 transcription factor subunit)

Organism: Homo sapiens
Source: ChEA3 tissue library, heart
Content: genes co-expressed with the factor in samples of this tissue

Co-expressed genes (300):
ZFP36, SOCS3, CSRNP1, EGR2, CXCL2, CEBPD, C11orf96, BCL3, WBP4, EGR1, CCL8, GSTT1, NR4A1, CRTC2, FOSB, PLIN5, SERTAD1, NR4A2, SELE, KLF4, PTGES3, RRAS, NDUFV3, NR4A3, AOPEP,
FFAR3, LTBP3, TENT5C, IRF7, FAM53B, NBEAL2, HSPA1B, KREMEN1, DUSP1, ADAMTS4, THBD, SBNO2, SLC43A2, GMFG, RAB4B, PTGER4, EPHB4, CYSLTR1, PPP1R15A, CH25H, SERPINA3, NPRL3, ITPRIP, VPS29, TYMP,
PTK2B, KCNE4, NTAN1, COG1, CST3, TXNL1, MICOS10-NBL1, TNFRSF6B, IL1RN, NFIL3, RINT1, IL7, SLC2A14, OASL, CCT7, GSTA10P, MAFF, INPP5B, SLC18A1, HSPA1A, GNB1L, FAM117A, TMEM266, CH507-42P11.8, CCL4,
CACNB4, CEBPB, AP002962.1, CCDC88B, ATF3, ANKRD20A19P, JUN, CFD, ZNF66, CSF3, GATD1, VPS37A, MAB21L3, ATP7A, ATP6V0D1, PTPN2, CTSL, FOS, DUSP2, PLPP5, SECTM1, ECHDC1, ALDH2, AREG, CX3CL1,
BATF3, ZNF90, RASL11A, ZNF675, GATAD2A, ARC, RHOB, CISH, ETS2, TMEM161B, RNF122, MGP, PIM3, BAG3, NBR1, SPRY1, DUSP8, IL4R, MCL1, DDX10, FES, PCID2, HLA-DQA1, TNFRSF4, FOSL2,
PSMD14, GADD45B, DTX1, MAP3K14, SERPINF1, IRF1, CXCR2, CEACAM3, BHLHE40, G0S2, CCL2, IL6R, SELENOF, NEURL3, TCHH, SNRPD3, SLC43A3, CDC42EP4, RRAD, PHC2, GPR4, TAMALIN, PGM5P2, CYGB, DNAJB1,
SUPT4H1, VMO1, PRR32, MXD1, SNRK, RP5-934G17.6, PLPP3, NDRG1, OTUD1, CXCR1, HSPA6, CCN5, SLAMF1, SOD3, RB1, CHD7, SLC19A2, JUND, C1QTNF1, PAXBP1, NPTX2, DGKD, PROK2, GGT5, POLI,
BATF, ZNF331, GADD45G, TNIP2, IL4I1, PER1, CHGB, DNAJA4, RND1, CXCL11, COL5A3, RAB20, GSN, PIKFYVE, IER2, KLF10, SERPING1, NAA15, S1PR4, ELOVL5, PLAAT4, MOB3C, CD40, C1R, RELB,
IL15RA, RASSF1, CA1, SLC25A28, STARD9, CAPN15, LCP2, NFKB2, C7, LRG1, KLHL21, GNA15, PLSCR1, RASIP1, DLL1, OAF, PILRA, CCDC85B, TLE2, MAFK, CLDN5, INAFM1, PTGDS, UBAC1, OSGIN1,
RP11-326A19.5, KCNK7, ACOD1, NOD2, SAR1A, GCH1, IFI35, HLA-DRB3, INPP1, C1QA, ADCY3, HSD11B1, HES4, CD7, ZC3H7B, LTBP4, NFKBIA, TSPYL2, ACVRL1, FAM43A, H4C3, ACE, NR0B2, RP11-5P18.10, SCN1B,
SCARA5, CST7, BCL2A1, CD83, NAMPT, MKNK2, LPGAT1, MYC, RFPL4B, CYTH1, ISG20, PADI4, CD300LF, DCN, MAP1LC3A, ICAM1, CHST7, ADGRG1, TMEM205, IL33R, LGALS3, PLA2G5, IRF9, FIS1, AQP9,
C19orf25, ROM1, NLRP6, ESAM, PTGS2, HLA-E, ZFP36L2, PLEKHO2, SOX10, BPIFB4, NR1H2, CALHM2, PHF1, EMP1, HEYL, HBEGF, BIRC3, TNFRSF1A, COX14, A4GALT, GEM, BAG1, IL3RA, AIF1, PLEKHA4
